# abnormal respiration

Organism: Mus musculus (genes given as human orthologs)
Source: Harmonizome dataset MPO Gene-Phenotype Associations
Set type: phenotype
Association: gene-phenotype associations from phenotyping studies of knockout mice
Measurement: association by various assays depending on phenotype

anomaly in the movement of gases into and out of the lung (Mammalian Phenotype Ontology, MP_0001943)

Genes (435):
ABCA1, ABCA3, ACAN, ACHE, ACKR3, ADAM17, ADGRF5, ADK, ADORA1, ADORA3, ADRA2B, AFF4, ALDH1A3, ALPL, APOE, AQP5, ARHGAP5, ARID4A, ASCL1, ATF2, ATOH1, ATP1A2, ATP1A3, ATP2A1, ATP7A,
BAG6, BDNF, BLOC1S6, BMPER, BPNT2, BRAF, BSG, C3AR1, C5, CACNA1A, CADPS, CALCB, CAPRIN1, CARD11, CARM1, CAV1, CBY1, CC2D1A, CCN2, CCR1, CCR2, CCR3, CCR4, CDK5, CDKN1C,
CEBPA, CELSR3, CFTR, CHD2, CHRNB2, CHRNE, CHRNG, CHST11, CISD2, CLCA1, CLCN7, CLEC1B, CLIP3, CLP1, COL11A1, COL1A1, COL27A1, COL2A1, COL4A1, COL5A2, COX4I2, CRB3, CRHR1, CRPPA, CUL7,
CUX1, CXCR2, CYLD, CYP1A2, CYP26B1, DACH1, DBNL, DBT, DBX1, DCC, DERL2, DGKD, DHCR7, DISP1, DLG1, DLX2, DLX5, DMRT2, DNAH11, DNAH5, DNAI1, DNM1L, DPH1, DRD2, DSCAM,
DVL3, E2F3, ECEL1, EDARADD, EDN2, EDNRA, EDNRB, EGFR, EGLN1, EGR2, EIF4E2, ELK3, ENG, EP300, EPAS1, EPO, ERBB2, ERBB3, EYA3, FAS, FBLN1, FBN1, FBXO45, FBXW8, FENDRR,
FGF10, FGF18, FGF9, FGFR2, FGFR3, FGFRL1, FKBP1A, FKBP8, FLNC, FOXC1, FOXD1, FOXF1, FOXG1, FOXM1, FOXP2, FOXP3, FST, FSTL1, FUT8, FZD3, GAD1, GBA1, GIT1, GIT2, GJA1,
GLCE, GLI3, GLRA1, GLS, GNAS, GNB1, GPHN, GPR4, GREM1, GRIN1, GRK5, GSC, GSX2, HAT1, HCK, HCRT, HELLS, HEY2, HHIP, HIF1AN, HMGN5, HMOX2, HNF4G, HOPX, HOXA1,
HOXA5, HOXB2, HOXB4, HSPA5, HSPG2, ICAM2, IFNG, IGF1, IGF1R, IGF2R, IGHMBP2, IHH, IL10, IL13RA1, IL17RB, IL33, IL4, IL4R, IL5, IL6, ILF3, INPP5D, INPPL1, INSM1, ISL2,
ITGA9, ITGB4, ITPA, JAG2, JARID2, JMJD6, KAT2A, KCNA2, KCNJ2, KCNK5, KCNN3, KDM6A, KIF1B, KIF5A, KIT, KL, KLF7, KY, LACTB2, LAMC2, LBR, LDB3, LEPR, LGR5, LMNA,
LMNB1, LMNB2, LPAR2, LPCAT1, LRP2, LRP4, LTB4R, LTBP4, LYZ, MADD, MAFB, MAN1A2, MAPK6, MAPK8IP3, MCM2, MDFI, MECP2, MEG3, MET, MIA3, MKS1, MMUT, MN1, MORF4L1, MSX1,
MTM1, MUC5B, MUSK, MYCBP2, MYCN, MYD88, MYF5, MYF6, MYH11, MYL11, MYOG, NABP2, NALCN, NCF1, NDN, NDST1, NDUFS4, NEDD4L, NELL1, NEU1, NFIB, NGFR, NIPAL3, NKX2-1, NKX3-2,
NMNAT2, NOS1, NOS3, NPAS3, NPSR1, NR3C1, NRG1, NTRK2, NUBP1, ODAD2, OLIG2, OLIG3, P2RX2, PARL, PASK, PAX3, PAX6, PAX9, PBX3, PCMT1, PDGFA, PDGFB, PDGFRA, PDPN, PDS5A,
PDS5B, PEX13, PEX5, PHF14, PHOX2A, PHOX2B, PITX3, PKD1, PKDCC, PKHD1, PLA2G4A, PLAGL1, POLB, POU3F1, PPME1, PRDM16, PRKCQ, PRKN, PROP1, PROX1, PRRX1, PRX, PTGER2, PTGES3, PTH1R,
PTHLH, RAB38, RAF1, RAPSN, RARB, RIOX2, RIPPLY2, ROBO1, ROBO3, ROR1, ROR2, RORA, RSPO2, RUNX2, RUNX3, RYR1, SCG5, SCN10A, SCN2A, SCN8A, SCNN1A, SELENON, SERPINB4, SFN, SFTPA1,
SFTPB, SFTPC, SFTPD, SIM2, SIX1, SKOR2, SLC12A5, SLC17A6, SLC23A2, SLC27A4, SLC32A1, SLC5A3, SLC5A7, SLC6A9, SLIT3, SMPD1, SMPD3, SNAP25, SNX5, SOX10, SOX11, SOX2, SOX5, SOX6, SOX9,
SP3, SP7, SPRED1, SSTR4, STAT6, STIM1, STK40, SUCO, SULF2, TACR1, TBCE, TBX1, TBX18, TBX21, TBX22, TBXA2R, TCF15, TCF21, TCOF1, TGFB2, TGFB3, TH, THRB, TIE1, TIMP3,
TLR2, TLR4, TLX3, TMEM38B, TMTC3, TNFAIP6, TNFRSF1A, TNFRSF1B, TNNI3, TOP2B, TPH1, TPH2, TPP1, TRAF4, TREX1, TRPA1, TRPS1, TSHZ1, TSHZ3, TSLP, TTL, TTLL1, TUBB2B, TUBB3, UNC13A,
UNCX, VEGFA, WNT5A, WNT7B, WWTR1, XRCC2, YBX1, YY1, ZEB1, ZFAND5

Link: http://www.informatics.jax.org/searches/Phat.cgi?id=MP:0001943
